Organism: Homo sapiens
Source: Harmonizome dataset Pathway Commons Protein-Protein Interactions
Set type: interacting protein
Association: protein-protein associations from low-throughput or high-throughput protein-protein interaction data
Measurement: association by data aggregation

Genes (20):
- ATF3 (activating transcription factor 3)
- ATF4 (activating transcription factor 4)
- CREB3L2 (cAMP responsive element binding protein 3 like 2)
- CSK (C-terminal Src kinase)
- DPF2 (double PHD fingers 2)
- DUSP6 (dual specificity phosphatase 6)
- FHL2 (four and a half LIM domains 2)
- GNL1 (G protein nucleolar 1)
- HBP1 (HMG-box transcription factor 1)
- NFKBIA (NFKB inhibitor alpha)
- NKX2-3 (NK2 homeobox 3)
- PPARGC1B (PPARG coactivator 1 beta)
- PTP4A1 (protein tyrosine phosphatase 4A1)
- RND1 (Rho family GTPase 1)
- SAP30BP (SAP30 binding protein)
- SUV39H2 (SUV39H2 histone lysine methyltransferase)
- ZNF3 (zinc finger protein 3)
- ZNF331 (zinc finger protein 331)
- ZNF408 (zinc finger protein 408)
- ZZZ3 (zinc finger ZZ-type containing 3)

Gene list: ZNF212
zinc finger protein 212. This gene belongs to the C2H2-type zinc finger gene family. The zinc finger proteins are involved in gene regulation and development, and are quite conserved throughout evolution. Like this gene product, a third of the zinc finger proteins containing C2H2 fingers also contain the KRAB domain, which has been found to be involved in protein-protein interactions. [provided by RefSeq, Jul 2008] (NCBI Entrez Gene Database, 7988)
Link: http://www.ncbi.nlm.nih.gov/gene/7988
